# axon arborization

Organism: Danio rerio
Source: Gene Ontology annotations
Aspect: biological process
Evidence codes: IMP mutant phenotype

The process in which the terminal anatomical structures of an axon are generated and organized into branches of specialised projections, or boutons. An axon is the long process of a neuron that conducts nerve impulses, usually away from the cell body to the terminal branches.

Genes annotated directly (3):
- clstn1 (calsyntenin 1): acts upstream of or within, IMP PMID:28473757
- emilin1a (elastin microfibril interfacer 1a): acts upstream of or within, IMP PMID:31978608
- smn1 (survival of motor neuron 1, telomeric): acts upstream of or within, IMP PMID:34413305

Identifier: GO:0140060
Parent terms: is a axonogenesis; is a neuron projection arborization
